Organism: Homo sapiens
Source: Probes & Drugs

Targets (28):
- DYRK1A (dual specificity tyrosine phosphorylation regulated kinase 1A): biochemical pActivity 6.48
- KDM4E (lysine demethylase 4E): biochemical pActivity 5.6
- MAPK1 (mitogen-activated protein kinase 1): biochemical pActivity 4.4
- FBXO3 (F-box protein 3): biochemical pActivity 5.0
- USP2 (ubiquitin specific peptidase 2): biochemical pActivity 4.6
- FFP: biochemical pActivity 4.75
- ALOX15 (arachidonate 15-lipoxygenase): biochemical pActivity 5.7
- CYP3A4 (cytochrome P450 family 3 subfamily A member 4): biochemical pActivity 4.7
- GALK1 (galactokinase 1): biochemical pActivity 5.03
- FUT7 (fucosyltransferase 7): biochemical pActivity 5.9
- BLM (BLM RecQ like helicase): biochemical pActivity 4.6
- SERPINE1 (serpin family E member 1): biochemical pActivity 7.04
- MMP2 (matrix metallopeptidase 2): biochemical pActivity 5.43
- KCNH2 (potassium voltage-gated channel subfamily H member 2): biochemical pActivity 5.22
- TDP1 (tyrosyl-DNA phosphodiesterase 1): biochemical pActivity 6.65
- FUT6 (fucosyltransferase 6): biochemical pActivity 5.74
- HSD17B10 (hydroxysteroid 17-beta dehydrogenase 10): biochemical pActivity 5.1
- HPGD (15-hydroxyprostaglandin dehydrogenase): biochemical pActivity 4.85
- MMP7 (matrix metallopeptidase 7): biochemical pActivity 5.08
- RECQL (RecQ like helicase): biochemical pActivity 5.8
- ADAM17 (ADAM metallopeptidase domain 17): biochemical pActivity 4.68
- MAPT (microtubule associated protein tau): biochemical pActivity 4.97
- REP: biochemical pActivity 4.0
- MEN1 (menin 1): biochemical pActivity 4.6
- APEX1 (apurinic/apyrimidinic endodeoxyribonuclease 1): biochemical pActivity 7.05
- ALDH1A1 (aldehyde dehydrogenase 1 family member A1): biochemical pActivity 4.7
- ST3GAL1 (ST3 beta-galactoside alpha-2,3-sialyltransferase 1): biochemical pActivity 4.57
- KMT2A (lysine methyltransferase 2A): biochemical pActivity 4.6

Compound: (-)-Epigallocatechin Gallate
